GO term: methionine adenosyltransferase activity
Species: Rattus norvegicus
Database: Gene Ontology annotations
Description: Catalysis of the reaction: ATP + L-methionine + H2O = phosphate + diphosphate + S-adenosyl-L-methionine.
Identifier: GO:0004478
Parent terms: is a transferase activity, transferring alkyl or aryl (other than methyl) groups
Aspect: molecular function
Evidence codes: EXP inferred from experiment; IBA biological aspect of ancestor; IDA direct assay; IEA electronic annotation; ISO sequence orthology; NAS non-traceable author statement; TAS traceable author statement

Genes annotated directly (3):
- Mat2a (methionine adenosyltransferase 2A): enables, IDA PMID:10898761; TAS PMID:11099469; IDA PMID:12029623; IEA; 2 more
- Mat1a (methionine adenosyltransferase 1A): enables, EXP PMID:10873471; IDA PMID:10898761; EXP PMID:1517209; IDA PMID:19497982; 5 more
- Mat2al1 (methionine adenosyltransferase 2A like 1): enables, IEA; IBA

Complexes and other annotated entities (2):
- Methionine adenosyltransferase complex variant 1: enables, NAS PMID:12163144
- Methionine adenosyltransferase complex variant 3: enables, NAS PMID:12163144
